Organism: Caenorhabditis elegans
Source: WormBase anatomy annotations (part 1 of 2)
Further genes annotated only to more specific terms: 2982

Genes expressed here (423):
- str-52: partial, WBPaper00053510
- F10C2.5: partial, WBPaper00062528
- rheb-1 (GTP-binding protein Rheb homolog 1): WBPaper00053813
- hlh-13: partial, WBPaper00045920
- skat-1: WBPaper00044433
- tba-1: WBPaper00050344
- rhgf-2: partial, WBPaper00040835
- ife-2: WBPaper00036364 | enriched, WBPaper00029359
- tba-2: WBPaper00050344
- pdl-1: WBPaper00006525; WBPaper00046158
- sod-1: WBPaper00050982
- otub-1 (Ubiquitin thioesterase otubain-like): WBPaper00030839; WBPaper00038444
- ddl-1: partial, WBPaper00040689
- ins-23: WBPaper00053546
- baz-2: WBPaper00003499; WBPaper00003997
- raga-1: WBPaper00036348
- hmt-1: WBPaper00056729; WBPaper00036020
- qui-1: WBPaper00062520
- gakh-1: partial, WBPaper00026667; WBPaper00053550
- pam-1: partial, WBPaper00006165
- scrm-3: WBPaper00006525; WBPaper00030839
- efn-4 (Ephrin-4): WBPaper00049274 | partial, WBPaper00005631
- tbb-1: WBPaper00050344
- hex-2: partial, WBPaper00030867
- hmg-6: partial, WBPaper00027683
- abl-1: WBPaper00024301; WBPaper00030839
- ncx-7: partial, WBPaper00043925
- lgc-37: enriched, WBPaper00029359 | partial, WBPaper00040420
- sax-2: WBPaper00024477
- acr-12: WBPaper00026635
- plr-1: WBPaper00044679
- F09G2.2: WBPaper00044287
- del-9: WBPaper00064653
- glb-12: WBPaper00032254 | partial, WBPaper00048924
- nhr-47: WBPaper00029055 | enriched, WBPaper00029359
- mab-5: WBPaper00029055; WBPaper00037946
- rnp-9: partial, WBPaper00045542
- ins-22 (putative insulin-like peptide alpha-type 2): WBPaper00004623
- gbas-1: WBPaper00048975
- glb-3: WBPaper00032254 | partial, WBPaper00064843
- daf-1: WBPaper00004282; WBPaper00055330
- nra-1 (Nicotinic receptor-associated protein 1): WBPaper00026635
- ser-1: WBPaper00028900
- casy-1: WBPaper00006525 | enriched, WBPaper00029359 | partial, WBPaper00053832
- lnp-1: WBPaper00031526
- mnr-1: partial, WBPaper00044291
- exoc-7: WBPaper00040841
- max-2: WBPaper00028729
- ppk-3: WBPaper00030839 | partial, WBPaper00027709
- gtr-1: WBPaper00042213
- arg-1: WBPaper00044669
- lep-5: WBPaper00056551
- nhr-80: WBPaper00038251
- ida-1: WBPaper00013484 | enriched, WBPaper00029359
- ceh-88: WBPaper00006525; WBPaper00029055
- pck-1: partial, WBPaper00059520
- F08G12.1: WBPaper00031532 | partial, WBPaper00030839
- eel-1: WBPaper00026667; WBPaper00051148
- gar-3 (Muscarinic acetylcholine receptor gar-3): partial, WBPaper00029114
- unc-9: WBPaper00030879
- nlp-1: partial, WBPaper00003915
- rfip-1 (FIP-RBD domain-containing protein): partial, WBPaper00048760
- mapk-15: WBPaper00051560 | partial, WBPaper00052965
- tcl-2: partial, WBPaper00005832
- nefr-1: WBPaper00058719
- ldb-1 (LIM domain-binding protein 1;LIM interaction domain-containing protein): enriched, WBPaper00029359 | partial, WBPaper00029055
- dop-5: WBPaper00006180
- sgk-1: WBPaper00047001
- nhr-17: WBPaper00006525; WBPaper00027076
- ten-1: WBPaper00006525 | partial, WBPaper00036313
- srr-10: WBPaper00050558; WBPaper00053510
- F47B10.3: WBPaper00036040
- F10A3.4: WBPaper00029438
- gsa-1: WBPaper00002824; WBPaper00002864 | uncertain, WBPaper00002864
- rgs-2: WBPaper00004281
- F49H12.4: partial, WBPaper00031532; WBPaper00040955
- lin-36: WBPaper00003632
- osm-6: WBPaper00041177 | partial, WBPaper00029055
- unc-63: WBPaper00006525; WBPaper00027611
- feh-1: WBPaper00005169
- let-7: WBPaper00032329; WBPaper00042278
- atgl-1: WBPaper00006525; WBPaper00060484
- smk-1: WBPaper00006525 | partial, WBPaper00027157
- dmsr-1: partial, WBPaper00050831
- T27A8.2 (Fork-head domain-containing protein): WBPaper00006525; WBPaper00029055
- ddr-1 (Discoidin domain-containing receptor A): WBPaper00041722
- snt-2: partial, WBPaper00042242
- mfsd-6: WBPaper00006525; WBPaper00046944
- sir-2.4: WBPaper00041610 | partial, WBPaper00041610
- somi-1: partial, WBPaper00040280
- unc-86: WBPaper00042262 | partial, WBPaper00048777
- daf-2: WBPaper00064632
- bam-2: partial, WBPaper00006123
- gei-8: WBPaper00042128
- ppk-1: WBPaper00006525; WBPaper00029345 | enriched, WBPaper00029359
- alr-1: WBPaper00037946 | enriched, WBPaper00029359 | partial, WBPaper00029055
- nca-2: WBPaper00006525; WBPaper00030757
- nlp-5: WBPaper00003915 | uncertain, WBPaper00004975
- wdr-20: partial, WBPaper00044602
- mir-80: WBPaper00044166
- tsp-7: WBPaper00025141; WBPaper00030839
- F56A8.3: partial, WBPaper00046695
- grd-6 (Ground-like domain-containing protein): WBPaper00003717; WBPaper00006525
- gpa-12: WBPaper00006266
- lrk-1: WBPaper00032949
- tyra-3: WBPaper00006180; WBPaper00006525 | partial, WBPaper00031303; WBPaper00057246 | uncertain, WBPaper00038234
- glb-33: WBPaper00032254; WBPaper00046434
- lep-2: WBPaper00049156
- kcnl-1: partial, WBPaper00061002
- rer-1: WBPaper00006525 | enriched, WBPaper00029359 | uncertain, WBPaper00036040
- mtm-1: partial, WBPaper00006051; WBPaper00038317
- bcl-11: partial, WBPaper00042262
- memo-1: WBPaper00050656
- ttx-7: WBPaper00027104; WBPaper00028886
- pgp-15: WBPaper00024561
- acr-15: WBPaper00030839 | enriched, WBPaper00029359
- rfl-1: WBPaper00033469
- rsbp-1: WBPaper00035489; WBPaper00038444; WBPaper00041132
- avr-14: WBPaper00047129
- kcnl-2: partial, WBPaper00005281
- acr-14: partial, WBPaper00050949
- kcc-1: WBPaper00035082
- pat-12: WBPaper00037850 | enriched, WBPaper00029359
- ser-4: partial, WBPaper00041535
- cah-6: partial, WBPaper00038260
- rtfo-1: WBPaper00006525; WBPaper00038444 | enriched, WBPaper00029359
- pink-1: WBPaper00032949
- srz-14 (Serpentine Receptor, class Z): uncertain, WBPaper00053510
- kcc-2: WBPaper00035082
- ncs-7: partial, WBPaper00040420; WBPaper00046422
- nhr-69: WBPaper00040812
- cpx-1: WBPaper00037987
- tbb-4: partial, WBPaper00048469
- mec-8: WBPaper00006525; WBPaper00005568
- vab-7 (Homeobox protein vab-7): partial, WBPaper00005153
- nfi-1: partial, WBPaper00026912
- C27F2.7: WBPaper00044381
- dnc-2: WBPaper00038444
- mec-15: WBPaper00042163; WBPaper00059745
- lea-1: partial, WBPaper00027104
- akt-2 (Serine/threonine-protein kinase akt-2): WBPaper00003173; WBPaper00059121
- K08C7.4: partial, WBPaper00061405
- pkc-1: WBPaper00001919
- ins-18: WBPaper00004623; WBPaper00041178; WBPaper00042184; 1 more
- K09A9.6: WBPaper00031003 | enriched, WBPaper00029359
- madf-11 (MADF domain-containing protein): partial, WBPaper00006194
- F13B12.1: WBPaper00038444 | enriched, WBPaper00029359
- bbs-2: WBPaper00006525; WBPaper00041177 | enriched, WBPaper00029359
- ebax-1: WBPaper00044158
- twk-40: WBPaper00064001
- ift-20 (Intraflagellar transport protein 20 homolog): WBPaper00041177 | enriched, WBPaper00029359
- lgc-46: WBPaper00030839 | partial, WBPaper00050949
- sel-10: WBPaper00033469 | partial, WBPaper00030844
- nck-1: WBPaper00006525; WBPaper00038275 | enriched, WBPaper00029359
- nfki-1: WBPaper00060445
- gpa-7: WBPaper00006525 | partial, WBPaper00003465
- glb-13: WBPaper00042147
- rnf-113 (putative E3 ubiquitin-protein ligase rnf113): WBPaper00038444 | partial, WBPaper00029055
- daf-12: partial, WBPaper00004181
- arl-3 (ADP-ribosylation factor-like protein 3): partial, WBPaper00024631
- hid-1: partial, WBPaper00006103
- ndk-1: WBPaper00006525; WBPaper00043986
- C05G5.1: WBPaper00029055; WBPaper00038444
- nhr-22: WBPaper00006525; WBPaper00003754
- tiam-1 (DH domain-containing protein): WBPaper00041074
- twk-2: WBPaper00064001
- flp-11 (SPLDEEDFAPESPLQ-amide): WBPaper00051053
- klp-20: WBPaper00006525; WBPaper00065085
- mir-82: partial, WBPaper00036050
- daf-3 (Smad protein daf-3): WBPaper00002915
- dbl-1: WBPaper00003454
- eat-6: partial, WBPaper00036216
- plx-1: partial, WBPaper00005257
- glb-18: WBPaper00006525; WBPaper00032254
- sphk-1: partial, WBPaper00041824
- egl-46: partial, WBPaper00004624
- ddx-23: WBPaper00048898
- uig-1: WBPaper00006525 | enriched, WBPaper00029359 | partial, WBPaper00056704
- fmi-1: WBPaper00037648
- lin-10: WBPaper00006525; WBPaper00003566
- hsf-1: partial, WBPaper00040689
- sprr-2: partial, WBPaper00056242
- nhr-153: partial, WBPaper00036257
- xnp-1: WBPaper00006525; WBPaper00024322 | enriched, WBPaper00029359
- ncs-4: partial, WBPaper00046422
- atg-13: WBPaper00033109
- cyd-1: WBPaper00003752
- dyf-11: WBPaper00006525; WBPaper00041177 | enriched, WBPaper00029359
- ags-3: WBPaper00006525; WBPaper00040078 | enriched, WBPaper00029359
- npr-28: WBPaper00053333
- dyb-1: WBPaper00040459
- aldo-1: WBPaper00006525; WBPaper00038444 | enriched, WBPaper00029359
- vab-2: WBPaper00003843
- uggt-1: WBPaper00006525; WBPaper00040397 | enriched, WBPaper00029359
- parg-2 (Poly(ADP-ribose) glycohydrolase 2): WBPaper00028953
- bcat-1: WBPaper00006525; WBPaper00038444 | enriched, WBPaper00029359
- prdx-2: WBPaper00006525; WBPaper00046411
- unc-1: WBPaper00030879
- gpa-4: WBPaper00061757
- mksr-1 (B9 domain-containing protein 1): WBPaper00006525; WBPaper00041177 | enriched, WBPaper00029359
- odr-2: WBPaper00027089
- flh-2: uncertain, WBPaper00029055
- daf-16 (Forkhead box protein O): WBPaper00042262; WBPaper00053763 | partial, WBPaper00029055 | uncertain, WBPaper00027076; WBPaper00042262
- let-19: WBPaper00006525; WBPaper00024228 | enriched, WBPaper00029359
- unc-62: WBPaper00042262 | partial, WBPaper00042262 | uncertain, WBPaper00042262
- lin-4: WBPaper00032329; WBPaper00041184
- ser-5: WBPaper00006525; WBPaper00032881
- asic-1: WBPaper00032385
- degt-1: partial, WBPaper00036335
- apl-1: partial, WBPaper00031506
- ptl-1: WBPaper00006525; WBPaper00038444; WBPaper00042160 | enriched, WBPaper00029359
- ifa-4: WBPaper00054672 | partial, WBPaper00006137; WBPaper00054672
- ceh-74 (Homeobox domain-containing protein): WBPaper00006525 | partial, WBPaper00029055
- alg-1: WBPaper00006525; WBPaper00040911 | enriched, WBPaper00029359
- egl-21: partial, WBPaper00005776
- unc-77: WBPaper00006525; WBPaper00025141; WBPaper00030839
- mir-83: WBPaper00032329; WBPaper00053778
- lin-41: WBPaper00042278
- gab-1: partial, WBPaper00040420
- octr-1: WBPaper00006180 | partial, WBPaper00031303
- tbc-3: partial, WBPaper00031898
- kin-4: WBPaper00056219
- atx-3: WBPaper00029047
- pqbp-1.1: WBPaper00006525 | enriched, WBPaper00029359 | partial, WBPaper00032449
- cal-2: WBPaper00061878
- mec-2: WBPaper00006525; WBPaper00062197 | partial, WBPaper00024569
- gcy-28: WBPaper00027174
- cnb-1: WBPaper00024454 | partial, WBPaper00005483
- lin-11: enriched, WBPaper00029359 | partial, WBPaper00005954; WBPaper00029055
- ins-21: WBPaper00004623
- npr-11 (Putative neuropeptide Y receptor 11): WBPaper00059878
- pkc-2: WBPaper00002733 | enriched, WBPaper00029359
- ina-1: WBPaper00057276
- ddr-2: WBPaper00006525 | enriched, WBPaper00029359 | partial, WBPaper00041722
- cgef-1: partial, WBPaper00053813
- pkd-2 (Polycystin-2): WBPaper00005642
- rib-1: WBPaper00050624
- ifb-1: WBPaper00004761
- dop-1: WBPaper00024527; WBPaper00059744
- acr-16: partial, WBPaper00028761
- nlp-15: WBPaper00003915; WBPaper00030839 | partial, WBPaper00004975
- ZK792.7: WBPaper00031003
- dmd-5 (Doublesex- and mab-3-related transcription factor dmd-5): WBPaper00006525; WBPaper00029055
- mgl-2: WBPaper00029055; WBPaper00046658
- cex-1: WBPaper00006525 | partial, WBPaper00027104
- hlh-25: partial, WBPaper00048624
- mec-10: partial, WBPaper00036335
- npr-17 (putative G-protein coupled receptor C06G4.5): partial, WBPaper00049667
- spv-1: WBPaper00048842
- exc-5: WBPaper00004746
- srd-4: partial, WBPaper00053510
- irk-1: WBPaper00040701 | partial, WBPaper00041734
- flp-34: WBPaper00059878
- fasn-1: partial, WBPaper00037955
- daf-4: WBPaper00002915
- unc-79: partial, WBPaper00030757
- del-4: partial, WBPaper00053550
- glb-10: WBPaper00026667; WBPaper00032254
- tdp-1: WBPaper00041295
- ser-7: WBPaper00006180; WBPaper00028762
- srgp-1: WBPaper00006525; WBPaper00037766
- ins-5: WBPaper00004623; WBPaper00042184; WBPaper00045617
- unc-108: WBPaper00031498
- ppfr-1: partial, WBPaper00036050
- plc-1: WBPaper00043994 | enriched, WBPaper00029359
- dnj-1: partial, WBPaper00050506
- prps-1: WBPaper00006525; WBPaper00056826
- calu-2: partial, WBPaper00031532
- F10E7.9: WBPaper00005281
- ncs-1: partial, WBPaper00050713
- arr-1: WBPaper00006525; WBPaper00025173
- vms-1: WBPaper00037927
- abts-2: partial, WBPaper00025075
- C09F5.1: WBPaper00053826
- sre-32: uncertain, WBPaper00053510
- abts-1: WBPaper00006525; WBPaper00038249 | enriched, WBPaper00029359
- gld-1: WBPaper00044501
- rnf-5: WBPaper00060458
- fkh-9: WBPaper00005730; WBPaper00042262 | partial, WBPaper00042262
- rabx-5: WBPaper00060348
- fat-3: WBPaper00005757
- srg-41: WBPaper00035424
- ceh-22: partial, WBPaper00027082
- nlg-1: WBPaper00053577
- klp-4: WBPaper00006525; WBPaper00041360
- pry-1: WBPaper00005278
- cah-1: WBPaper00038260
- shc-1 (SHC-transforming protein homolog 1): WBPaper00006525; WBPaper00032241
- pdk-1 (3-phosphoinositide-dependent protein kinase 1): WBPaper00003568; WBPaper00049199
- osm-1: WBPaper00006525; WBPaper00041177 | enriched, WBPaper00029359
- tbc-8: WBPaper00006525; WBPaper00041154
- R07G3.8: WBPaper00006525; WBPaper00029055 | enriched, WBPaper00029359
- mec-12: WBPaper00006525; WBPaper00030839
- akt-1: WBPaper00003173; WBPaper00059121
- yop-1: WBPaper00006525; WBPaper00038444 | enriched, WBPaper00029359
- dop-2: WBPaper00006180
- lsy-6: partial, WBPaper00006260
- zyx-1: WBPaper00066009
- cdh-3: WBPaper00002636
- sel-8: WBPaper00004207
- mxl-1: partial, WBPaper00003190
- crml-1: WBPaper00038444
- let-363: WBPaper00053813
- pdp-1: WBPaper00038374
- W05H12.1: WBPaper00029055 | enriched, WBPaper00029359
- let-23: partial, WBPaper00031030
- ife-4: WBPaper00006525; WBPaper00024654
- acr-5: WBPaper00003757
- alg-2: WBPaper00040911
- nkcc-1: partial, WBPaper00046386
- dre-1: WBPaper00006525; WBPaper00029151
- ifa-1: WBPaper00004761
- tax-6 (Serine/threonine-protein phosphatase 2B catalytic subunit): WBPaper00006525; WBPaper00005483; WBPaper00024454 | enriched, WBPaper00029359
- daf-28: WBPaper00042184; WBPaper00050499
- nlp-7: WBPaper00003915; WBPaper00051053
- sol-2: WBPaper00041519
- shw-3: partial, WBPaper00033073
- nhr-64: WBPaper00006412
- cah-2: WBPaper00038260
- gem-1 (MFS domain-containing protein): partial, WBPaper00032439
- lys-8: WBPaper00029438
- dhs-16: partial, WBPaper00040978
- set-4: WBPaper00050801
- glc-3: partial, WBPaper00045974
- unc-104: WBPaper00006525; WBPaper00004704 | enriched, WBPaper00029359
- mir-8196.1: WBPaper00053778
- rig-6: WBPaper00041705
- parg-1 (Poly(ADP-ribose) glycohydrolase 1;poly(ADP-ribose) glycohydrolase): WBPaper00028953
- amph-1: WBPaper00006525 | partial, WBPaper00035466
- npr-1: partial, WBPaper00033058; WBPaper00050713
- hpl-1: WBPaper00028349
- daf-19: partial, WBPaper00042262
- acs-4: uncertain, WBPaper00046981
- ser-3: WBPaper00006180; WBPaper00006525; WBPaper00028562
- cpx-2: partial, WBPaper00037990
- hpo-30 (Clc-like protein): partial, WBPaper00043988
- pxd-1: WBPaper00006525; WBPaper00061878
- ace-3 (Carboxylic ester hydrolase): WBPaper00006040
- mir-84: WBPaper00053778
- rep-1: WBPaper00032402
- C50F4.4: partial, WBPaper00031532
- ptps-1: WBPaper00044605
- ins-6: WBPaper00004623
- nhr-183: enriched, WBPaper00029359 | partial, WBPaper00029055
- wwp-1: WBPaper00006525; WBPaper00026667
- ccch-1: WBPaper00038444 | enriched, WBPaper00029359
- catp-6: partial, WBPaper00044313; WBPaper00053837
- zag-1 (Zinc finger E-box-binding homeobox protein zag-1): WBPaper00006104 | enriched, WBPaper00029359
- unc-13: WBPaper00006525; WBPaper00004750
- ins-17: WBPaper00041709; WBPaper00042184
- dop-3: WBPaper00024527; WBPaper00059744
- sta-1: WBPaper00006525; WBPaper00027021 | enriched, WBPaper00029359
- ceh-44: WBPaper00006525 | partial, WBPaper00029055
- daf-8 (Smad protein daf-8): partial, WBPaper00035610
- tbx-2: uncertain, WBPaper00044033; WBPaper00046655
- mir-86: partial, WBPaper00036050
- acr-8 (AcetylCholine Receptor): WBPaper00026635
- mir-34: WBPaper00050488
- aff-1: WBPaper00029363
- unc-7: WBPaper00005286; WBPaper00047129
- xbx-1: WBPaper00029055; WBPaper00041177 | enriched, WBPaper00029359

Structure: tail neuron
neuron with its cell body situated in the tail, posterior to rectum.
Identifier: WBbt:0006759
Parent terms: is a neuron; part of tail ganglion
Child terms with annotated genes: dorsal-rectal ganglion neuron (1366); lumbar neuron (2821)
